# peptidyl-glutamine methylation (GO:0018364)

Organism: Homo sapiens
Source: miEAA, GO Annotations indirect mature

microRNAs (53):
hsa-miR-1277-5p hsa-miR-128-3p hsa-miR-141-3p hsa-miR-183-3p hsa-miR-200a-3p hsa-miR-20b-3p hsa-miR-2110 hsa-miR-26b-5p hsa-miR-296-3p hsa-miR-3065-5p hsa-miR-3120-5p hsa-miR-3150a-3p hsa-miR-329-3p hsa-miR-3613-3p hsa-miR-362-3p hsa-miR-3670 hsa-miR-369-3p hsa-miR-371b-5p hsa-miR-373-5p hsa-miR-374a-5p hsa-miR-374b-5p hsa-miR-383-5p hsa-miR-3929 hsa-miR-3941 hsa-miR-410-3p
hsa-miR-4261 hsa-miR-4421 hsa-miR-4427 hsa-miR-4450 hsa-miR-4478 hsa-miR-450a-2-3p hsa-miR-4523 hsa-miR-4680-3p hsa-miR-5011-5p hsa-miR-5187-3p hsa-miR-539-5p hsa-miR-5692b hsa-miR-5692c hsa-miR-5694 hsa-miR-5699-3p hsa-miR-603 hsa-miR-616-3p hsa-miR-616-5p hsa-miR-665 hsa-miR-6748-3p hsa-miR-6763-5p hsa-miR-6810-5p hsa-miR-6857-5p hsa-miR-7159-5p hsa-miR-8485
hsa-miR-873-5p hsa-miR-92a-1-5p hsa-miR-99a-5p
